Organism: Homo sapiens
Source: Enrichr library Rare Diseases AutoRIF ARCHS4 Predictions
Set type: genes associated with a disease
Resource: https://amp.pharm.mssm.edu/geneshot/

Genes (200):
ADSL, ADSS1, AIMP2, ANAPC11, ANKRD23, APOBEC2, ART3, ASB10, ASB11, ATP5F1A, ATP5F1C, ATP5MC1, ATP5MJ, ATP5PB, ATP5PF, ATP5PO, BCCIP, C10orf71, C11orf58, CACYBP, CASQ1, CDC123, CFL2, CHCHD1, CHCHD4,
CIAO2A, CISD1, CKM, CKMT2, CMYA5, CNIH4, COA3, COA6, COX5B, COX6A1, COX6A2, COX7B, COXFA4, CSRP3, CYCS, DCAF13, DHRS7C, DNAJC19, DPY30, EEF1E1, EIF2S1, EIF3I, EIF4E, ELOC, EMC4,
ENO3, ENY2, EXOSC3, FBXO40, FKBP3, FSD2, GMNN, GTF2A2, GTF3C6, H2AZ1, HAUS1, HDDC2, KBTBD12, KLHL31, KLHL38, LDB3, LDHB, LMOD2, LRRC14B, LRRC2, LRRC39, LSM12, LSM3, LSM5, MAD2L1,
MAGOHB, MB, MDH1, MDH2, METTL5, MICOS10, MRPL13, MRPL14, MRPL15, MRPL20, MRPL21, MRPL27, MRPL36, MRPL39, MRPL47, MRPL48, MRPL51, MRPS10, MRPS15, MRPS17, MRPS18C, MRPS23, MRPS24, MRPS7, MYOM1,
MYOM2, MYOM3, MYOT, MYOZ1, MYOZ3, NDUFA6, NDUFA8, NDUFA9, NDUFAB1, NDUFAF4, NDUFB3, NDUFB4, NDUFB6, NDUFC1, NDUFC2, NDUFS5, NDUFV2, NHP2, NME1, NMRK2, NOP10, NOP16, PAK1IP1, PARK7, PDCD5,
PDHB, PERM1, PFKM, PHAX, PIN4, POLR2F, POLR2I, POLR3K, POMP, PRDX3, PSMA2, PSMA3, PSMA4, PSMB1, PSMB2, PSMB5, PSMB6, PSMD11, PSMD14, PYGM, RAN, RBX1, RPF2, RPL3L, SDHB,
SERF1A, SGCA, SH3BGR, SKP1, SLC25A4, SLC25A5, SLIRP, SMCO1, SMIM30, SMYD1, SNRNP25, SNRPA1, SNRPC, SNRPD1, SNRPD2, SNRPD3, SNRPF, SNRPG, SRL, SRP9, SSBP1, SUMO1, SUMO2, SYNPO2L, TAF9,
TCAP, TIMM10, TIMM17A, TIMM21, TMEM14B, TMEM38A, TNNC1, TNNT1, TOMM22, TOMM5, TPI1, TRDN, TRIAP1, TRIM54, TRMT10C, TXLNB, TXNDC17, UBE2V2, UQCR10, UQCRFS1, UQCRH, UQCRQ, UTP11, VDAC2, VDAC3

Set: Mohr-Tranebjaerg syndrome
